GO term: negative regulation of retrograde protein transport, ER to cytosol
Species: Bos taurus
Database: Gene Ontology annotations
Description: Any process that stops, prevents or reduces the frequency, rate or extent of retrograde protein transport, ER to cytosol.
Identifier: GO:1904153
Synonyms: down regulation of protein dislocation from ER; down regulation of retrograde protein transport, endoplasmic reticulum to cytosol; down regulation of retrograde protein transport, ER to cytosol; down-regulation of protein dislocation from ER; down-regulation of retrograde protein transport, endoplasmic reticulum to cytosol; down-regulation of retrograde protein transport, ER to cytosol
Parent terms: is a negative regulation of protein transport; is a regulation of retrograde protein transport, ER to cytosol
Regulates: negatively regulates retrograde protein transport, ER to cytosol
Aspect: biological process
Evidence codes: IBA biological aspect of ancestor; IEA electronic annotation

Genes annotated directly (2):
- A0A3Q1LVG5: involved in, IBA
- SVIP (small VCP interacting protein): involved in, IBA

Genes annotated directly: involved in, IEA (7):
- ERLEC1 (endoplasmic reticulum lectin 1)
- A0AAF6Z7L1
- OS9 (OS9 endoplasmic reticulum lectin)
- DERL2 (derlin 2)
- UBE2J1 (ubiquitin conjugating enzyme E2 J1)
- UBAC2 (UBA domain containing 2)
- DERL3 (derlin 3)
